Compound: CGP 55845
Species: Homo sapiens
Database: Probes & Drugs

Targets (11):
- CYP2C19 (cytochrome P450 family 2 subfamily C member 19): biochemical pActivity 4.9
- CYP2C9 (cytochrome P450 family 2 subfamily C member 9): biochemical pActivity 4.8
- CYP2D6 (cytochrome P450 family 2 subfamily D member 6 (gene/pseudogene)): biochemical pActivity 7.3
- FFP: biochemical pActivity 4.05
- GABBR1 (gamma-aminobutyric acid type B receptor subunit 1): antagonist; biochemical pActivity 9.8
- GABBR2 (gamma-aminobutyric acid type B receptor subunit 2): antagonist; biochemical pActivity 9.8
- KCTD12 (potassium channel tetramerization domain containing 12): antagonist; biochemical pActivity 7.8
- KCTD16 (potassium channel tetramerization domain containing 16): antagonist; biochemical pActivity 7.8
- KCTD8 (potassium channel tetramerization domain containing 8): antagonist; biochemical pActivity 7.8
- KMT2A (lysine methyltransferase 2A): biochemical pActivity 4.4
- MEN1 (menin 1): biochemical pActivity 4.4
